Organism: Mus musculus
Source: Rat Genome Database disease ontology annotations
Evidence codes: IAGP association of genotype and phenotype; ISO sequence orthology

Genes annotated directly (1):
- Mcoln1 (mucolipin 1): IAGP from MouseDO; ISO from OMIM; ISO from ClinVar PMID:10441585

Disease: mucolipidosis type IV
A mucolipidosis that is characterized by delayed development and vision impairment that worsens over time.
Identifier: DOID:0080490
Synonyms: ML4; ML IV; Mucolipidosis IV; mucolipidosis type 4; type IV mucolipidoses
Parent terms: is a mucolipidosis
